Gene set: liver cirrhosis
Species: Homo sapiens
Database: Harmonizome dataset DISEASES Text-mining Gene-Disease Association Evidence Scores
Set type: disease
Association: gene-disease associations from automated text-mining of biomedical literature
Measurement: association by text-mining

Genes (839):
AFP ALB F2 GOT1 GOT2 ALPP ALPG ALPL GGT1 HBE1 HFE REN IFNA1 IFNL3 TF NPPA GGT2P INS SP100 FBL CD79A CYP2E1 GCG FBLL1 BCHE
TGFB1 CD4 FTH1 TNF FTL IFNA2 AVP SERPINC1 CP PNPLA3 OGDH SST GPC3 TIMP1 SEPSECS KRAS ABCB4 DLAT TTR PCNA SERPINA1 IGF1 IL6 NOS3 ADH1B
THPO GPR148 EDN1 F3 SERPINB1 FN1 AQP2 CD81 SERPINF2 HLA-C NR1H4 LEP PDHX KRT7 CCL4 ADH4 HAMP SOD2 PLG HP HPR RAF1 F8 MMP2 EVL
ALDH2 UTP4 TP53 ATP7B ABCB11 KRT19 CRP KRT18 GPX1 CAT GPX5 GSTA1 GPX4 GSTA4 F7 CABIN1 GSTA3 GSTA2 CYP3A4 IL10 CCN2 SHBG TRH AVPR2 GLUL
ICAM1 TLR4 LCAT LBP GAST DNAH8 HLA-A ATP7A IGFBP3 SLC4A2 SERPINA7 TIMP2 CD34 SOS1 TFR2 MET CYP1A2 RELT VWF IL1B ASGR2 APOA1 LBR MMP9 SHC3
SLC40A1 ACE ASGR1 PHKG2 GBE1 CNR1 BGLAP ALLC PROS1 F5 TALDO1 CST3 IGF2 PHKA2 ACTA1 PYGL AKT1 CYP2B6 LSM14A PTH PYGB THBD CLTC PYGM UTS2
AGL SMAD2 GC ZNF267 IL2 ATP12A ATP4A GRB2 PPARG NCAM1 HJV FAH ELANE ADH1A CTLA4 BOC NPR1 GUCY2C LAP3 PHKB MAT1A GOLPH3 STAT3 IL2RA PLAT
CDKN2A CD68 PPIG CALCA KNG1 CYP2A6 HLA-DRB1 SMAD3 GHR CASR MMP1 KRT8 EDNRA CASP3 IL12RB2 PTGS2 FASLG HPX SERPINA6 AZIN1 CDKN1A FOXP3 ADM ADA OTC
CENPB CYP2D6 HBA2 IGFBP1 CDH1 LPA SPIB TERT ZSCAN32 APOB TNPO3 VEGFA B3GAT1 IFNA17 TLR3 CXCL8 VDR SLCO1B1 TRIM37 SREBF1 MARS1 BMAL2 HMOX1 ENPP2 PLAU
IFNA21 CPB1 CSN1S1 SERPINE1 SP140 PPARA CYP2D7 ADRA1D AQP1 CLDN1 SLC10A1 KLKB1 F12 PKM B2M DECR1 ABHD5 CCL2 GUSB NOL11 DCP1A GPBAR1 CXCL10 NOS2 ASS1
TBXAS1 SMAD7 PRL HBA1 TNFSF10 PRRT3 ITPA PPP1R12A SRY JUN ESM1 TLR2 APOA2 AKR1C2 MAT2A NCALD HIVEP1 HGFAC SEBOX MPO POMC ALPI HSPG2 CLDN7 CCK
TMBIM4 NR1I2 GLS RBP4 VCAM1 EFCAB5 ATP8B1 IL18 MUCL1 GSTM1 EPCAM NAAA PKLR GAPDH SLC50A1 GZMB RETN CCR5 GSTP1 NT5E CAV1 MTOR RASSF1 MMP13 CLEC3A
HLA-B PRF1 SLCO1B3 CLEC2B PIGA DGUOK MGAM APC2 APLNR CD44 PROM1 LTF SCO1 ACP3 PML GDA BAX CLEC10A OR4F29 MSN LSM5 GLB1 SPP1 UGT1A7 CCL15
GSTM2 DNTT BHMT APOE ABCC3 CFTR CD80 AGT RIGI SELE LCN2 DLEC1 HLA-DPB1 C3 CCND1 HGF GPR173 TMEM50A PLA2G12B ALDOB SERPIND1 PSMD10 CD86 ERAS GHRL
TCN1 G6PC1 DLD SCAF1 TNFSF15 GLMP LSM14B MMP14 SERPINB3 RBP1 CYP2C9 ABCC4 MGP CXCR3 INSR MTTP OPTN LGALS3BP LSS DPP4 MSTN HRAS MMP3 CX3CL1 SLC12A1
TFRC APOH EDNRB ALAD OCLN CD5L REXO1L1P ABO IL1A LDLR CDIPT PXDNL CD1D SCTR LEPR TGFBR2 ASPH HLA-DPA1 CCDC158 CA2 ABCC2 ITGA2 TMT1B GLS2 MAPK8
AHSG CD40LG DMRTA1 ENAM ACTG1 DENND1B AASS MLX ACTB JMJD6 EDN3 PER2 GSTT4 IFNAR1 GSTT1 TSPO TRIM14 COL1A1 AQP3 S100A4 F9 SLCO1C1 C4A COL1A2 NDUFA9
FOS NPPC KDR CCR2 CYP7A1 PRMT1 NOSIP GJB6 BORA RCOR3 MPIG6B TMEM82 ALG1L1P RNASEH2A GPT MLN PNMT NOS1 MMUT JAK2 NELFCD SULT1C4 FGL2 CYP2C19 TRIM21
SLCO4A1 MTHFR LRCH4 IFNAR2 ARG1 CD19 UTS2R TSPAN4 IL31RA MCM3 TNFRSF6B UGT1A9 ADAMTS13 BSG RNGTT SLC25A1 MAGEC2 EGFR STAT4 PEPD CWF19L1 IL17A SMAD4 PRRC2A MIRLET7A3
MFAP4 ERVW-1 CDO1 PER1 CD40 CD101 HFM1 CEP57 CFH CD163 UCP2 ITGAM IRF5 LGALS9 CENPC LCK HINT1 HLA-DRB4 PTPRE ST6GAL2 DDX19B LRRC38 HSPA4 GSS MGAT3
CALCOCO2 HRG NR1I3 ZHX2 FKBP2 GYPA BIN3 STAM IL1RN LYZ SAG MIR221 TAF1 CYB5A APEH BCS1L UGP2 FCRLB ENO1 DNMT3B IGFBP2 FBXL20 DCLK3 HSPD1 PTEN
MMP7 ALAS2 SOCS3 SLC25A51 IL4 CXCL16 CIC AOC3 C4B CDSN CHI3L1 NOVA2 AEN SLC35B4 NOTCH1 SPINK1 MIR9-1HG HIF1A EDA FST SLC6A7 HSD11B2 UBXN1 LRSAM1 AKR1B10
PCK2 TPTE2 TLR9 FBLN2 NR3C2 STAT2 CHGA NBPF1 BMP7 SARNP CALM1 MIR21 KIR2DL3 PPP1R14A CR1 FECH KLF6 PBLD PDE5A AAAS MAP3K15 DDX5 ASL PDGFB STAT1
RLN3 CD1C NPPB MATN2 RAMP3 SAMD3 NUP54 CBLB NDUFA8 BPI TXN CREM BCL2L1 COL14A1 SGTA SCARB1 IL23A CARD10 MUC6 PPBP UROD ACOT13 SHB RIT1 ABCG2
GALT KRT20 CTNNB1 CXCL12 LPCAT3 PSMA1 TBP LAMP1 AIRE CALM3 CFD CALM2 SOCS1 IRS1 SELP SPINT1 FASN STEAP3 ECHDC2 CISH UGT1A10 STXBP5L CENPQ ASPRV1 WAPL
OR10T2 GGT7 MAVS UGT1A4 TAC1 SPRY2 SERPINA11 ADH7 NLRP6 SLC25A11 PARD6G CASP8 SNRNP27 CD58 CCL8 LGALS3 ESR1 SULT2A1 SLC25A10 FDPS GCLC SLC25A13 PIGR F11 LEMD3
IRF9 MPL ZNF80 PRTN3 LPCAT2 FADS2 CTH PSME3 BIRC5 THBS1 ISG20 BCL2 FAM3D SLIT2 NAT2 PLA2G1B PIDD1 DLK1 CCR1 GSR NAA38 CNR2 NKIRAS2 PLOD1 SRCIN1
APOC3 SLC35A2 IGLV2-8 NCAN XPO4 MYD88 FAM3B DBI LHX2 PHKG1 CTSD YBX1 CENPT COMMD1 MUC1 ARL5A NFKB1 AR JAG1 PDLIM5 B3GAT2 CD83 TESMIN ARRB2 DLL1
LOX LRG1 TRPM5 TKT MDM2 FGF2 SARDH AKR1B1 RAMP2 PON1 ENPP3 PIAS3 SUOX PPT1 CCL5 RAMP1 MIR222 SBDS TNFRSF1A TNC NOSTRIN PEMT PEX5 SIGLEC1 DLST
DCP2 SULT1A3 ZBTB2 ALDH1B1 ACSM1 PDK4 SOX13 MMEL1 DPF2 SLC4A3 SLC51B ZPBP2 KLHL12 CLPX TDP2 NAGS NAGK GSDMB BTBD7 TPR CEACAM1 TNRC6A CX3CR1 ALDH1L1 IKZF3
SIGMAR1 POU2AF1 BCL2L2 RO60 RPS20 MIR346 RNASE2CP UMOD WNT2B EHMT1 VTCN1 IPO13 TNFRSF9 KLHL7 TRAPPC9 SRI CLEC16A SULT1A4 PDCD1LG2 TANK HMGB2 G3BP1 BLOC1S3 CYP4A11 PTP4A1
TMBIM6 PEX3 CES2 TFF3 CLIC2 CCL19 CENPH DYNLL1 IFNGR2 SP3 TICAM1 CCL14 INCENP CALR RANGAP1 NR3C1 LRRC32 BLVRA ADSS2 IL2RB NOX5 SLC23A2 LY96 IL12RB1 CLPP
NEU4 ZBTB48 PIN4 GNLY SQSTM1 MANBA ANXA6 LST1 C1S KCNN4 RNASE2 SLC4A4 CGA ADAD1 SIAE GABRG2 CBLIF DMBT1 CD69 CCL21 GCSH CBX3 PMF1 SH3BP2 PGD
CPAP BCL2A1 SNN HLA-DQB1 CENPF KHDRBS3 TPM1 ELOVL2 HLA-DQA1 SLC23A1 ANXA3 LIG3 CCR7 CHMP2A
